Disease: amyotrophic lateral sclerosis type 25
Species: Xenopus laevis
Database: Alliance of Genome Resources disease annotations
Description: An amyotrophic lateral sclerosis that is characterized by rapidly progressive muscle weakness and death due to respiratory failure and that has material basis in heterozygous mutation in the KIF5A gene on chromosome 12q13. ALS25 may have a lower median age at onset (46.5 years) and longer median survival (10 years) than that found in epidemiologic studies (62.5 years and 20 to 30 months, respectively).
Identifier: DOID:0081379
Synonyms: ALS25; amyotrophic lateral sclerosis 25; KIF5A-related amyotrophic lateral sclerosis
Parent terms: is a autosomal dominant disease; is a amyotrophic lateral sclerosis
Evidence codes: IEA electronic annotation

Associated genes (2):
- kif5a.L (kinesin family member 5A L homeolog): implicated via orthology, IEA based on KIF5A (Hsa)
- kif5a.S (kinesin family member 5A S homeolog): implicated via orthology, IEA based on KIF5A (Hsa)
